# Bone Metastasis

Organism: Homo sapiens
Source: Rat Genome Database disease ontology annotations
Evidence codes: HEP high-throughput expression pattern; IDA direct assay; IEP expression pattern; IMP mutant phenotype

This disease involves transfer of a neoplasm from its primary site to distant bone.

Genes annotated directly (7):
- MMP13 (matrix metallopeptidase 13): IEP PMID:18709334
- ENPP1 (ectonucleotide pyrophosphatase/phosphodiesterase 1): IEP PMID:23861746
- BRIP1 (BRCA1 interacting DNA helicase 1): IMP PMID:22875853
- MIR34A (microRNA 34a): susceptibility, IEP PMID:27893432
- CXCR4 (C-X-C motif chemokine receptor 4): disease progression, HEP PMID:19508713
- ALOX12 (arachidonate 12-lipoxygenase, 12S type): IDA PMID:14669797
- PDGFD (platelet derived growth factor D): IMP PMID:22158043

Identifier: DOID:9007482
Synonyms: bone metastases; MBD; metastatic bone disease
Parent terms: is a Neoplasm Metastasis; is a Bone Neoplasms
